# Prpf3

Organism: Mus musculus
Source: miEAA, NPInter mature

microRNAs (2):
mmu-miR-294-3p, mmu-miR-1195
